Relations of Homo sapiens SLC30A3 in MSigDB transcription factor motif sets, through Pathway Commons

SLC30A3 has its expression controlled by E2F1; ESRRA; GTF3A; HNF1A; JUN; LEF1; MYOD1; MYOG; REL; SF1; SP1; SREBF1; STAT1; TCF3; TFAP2C; ZEB1.